# D-lactate dehydrogenase (NAD+) activity

Organism: Saccharomyces cerevisiae S288C
Source: Gene Ontology annotations
Aspect: molecular function
Evidence codes: IBA biological aspect of ancestor

Catalysis of the reaction: (R)-lactate + NAD+ = H+ + NADH + pyruvate.

Genes annotated directly (1):
- DLD1 (D-lactate dehydrogenase): enables, IBA

Identifier: GO:0008720
Parent terms: is a D-lactate dehydrogenase activity; is a (2R)-2-hydroxyacid dehydrogenase (NAD+) activity
